# Shortened QRS Complex Duration MP:0010393

Organism: Mus musculus
Source: Enrichr library MGI Mammalian Phenotype Level 4 2024
Set type: genes associated with a phenotype
Resource: http://www.informatics.jax.org/

Genes (24):
Rbl1 Rcan3 Scn5a Pipox Tagln2 Prdm12 Clcnka Snx12 Elovl5 Cyp27a1 Fastkd5 Enkd1 Ecrg4 Sccpdh Mgrn1 Ggnbp2 C19ORF38 Ptp4a2 Xirp1 Plscr1 Acad11 Atp1b1 Ttc29 Nhs
